GO term: negative regulation of snRNA transcription by RNA polymerase II
Species: Homo sapiens
Database: Gene Ontology annotations
Description: Any process that stops, prevents or reduces the frequency, rate or extent of snRNA transcription mediated by RNA polymerase II.
Identifier: GO:1905381
Synonyms: down regulation of snRNA transcription from Pol II promoter; down regulation of snRNA transcription from RNA polymerase II promoter; down-regulation of snRNA transcription from Pol II promoter; down-regulation of snRNA transcription from RNA polymerase II promoter; downregulation of snRNA transcription from Pol II promoter; downregulation of snRNA transcription from RNA polymerase II promoter
Parent terms: is a negative regulation of transcription by RNA polymerase II; is a regulation of snRNA transcription by RNA polymerase II
Regulates: negatively regulates snRNA transcription by RNA polymerase II
Aspect: biological process
Evidence codes: IDA direct assay

Genes annotated directly (1):
- CC2D1A (coiled-coil and C2 domain containing 1A): involved in, IDA PMID:12917378
